# CTCF_T47D_hg19_2 (part 1 of 2)

Organism: Homo sapiens
Source: Harmonizome dataset ENCODE Transcription Factor Binding Site Profiles
Set type: transcription factor binding site profile
Association: gene-transcription factor binding site profile associations by binding of transcription factor near transcription start site of gene in cell line
Measurement: transcription factor DNA-binding by ChIP-seq

Genes (4212):
HARBI1, MYLK4, EIF3G, MAPK3, PRMT5, RPLP0, RWDD3, MIR4678, HNRNPA0, RILPL1, RAPGEF3, NSMCE4A, MTX1, CYB561, UTP23, GBX2, ADAM12, MIPOL1, HTRA2, LXN, FEM1B, IGF2, CYB5R1, SLC3A2, COL22A1,
GFER, SLC1A4, NDUFB10, CRIP1, MRGPRF, H3P6, MIR3613, SLC12A5, ADPRM, PNPLA7, EEF1G, UQCRH, ZFAS1, ST8SIA1, ARHGAP27, RBIS, NOL4L, PATZ1, TFEB, HERC6, CDH24, KIF22, MAP2K1, ATG16L1, EEF2K,
TDRKH, NPR2, CHRND, TMSB4X, KCND2, MRPL24, CEP85, SRSF7, KCNH1, KAZALD1, APLN, FRS3, MIR4787, PIM1, PCDHA11, FLJ25758, DEF6, MIR4266, DNM1, SNORA20, UBXN1, PPM1J, ARK2N, MIR4745, TNS2,
PRDM8, CCDC148, MS4A15, NUDT8, WDR62, EXOSC8, TMEM80, IBA57, ZFYVE9, SERBP1, PGLYRP2, LANCL2, IL20, CCNE2, MAN2C1, RIMS4, MAPK9, ORC2, SLC2A13, P3H1, NRG2, KIF27, MIR663B, RHCG, PHKG1,
KAT5, CDH1, MIR3678, OSGEPL1, TKT, PLK3, NUDT17, ZNF491, TSPAN17, RPL31, SNORD12B, FBXO33, ASF1A, PSMC4, CIAO3, SNORD1C, APOE, NOXA1, PTPN18, PABPC3, INSYN2A, FBXO34, SH2D4B, FRAT1, UPK3B,
MINPP1, ECHDC2, LOC643542, PSMB1, FSCN1, OXR1, ATP5F1B, ADAM22, SUDS3, MTARC1, FCHO2, CRB2, EID2, TRIL, IFT46, TBP, AP2A2, ABCB10, ANKRD2, MBD2, TAFA2, CLN3, TDRD7, SCARA5, TRIM9,
ARAF, FARP1, LOC648691, GDF1, OCRL, EIPR1, DENND6B, MIR663A, FGFR1, ISOC1, TMTC4, RPP30, LYL1, MYO18A, TLR6, ESAM, STAG2, PKN3, LOC100505478, SLC39A14, LSM11, MDK, CAPRIN2, SNAR-G1, ATP5IF1,
AFMID, FAU, PENK, FBXO43, ZNF767P, ZNF256, ACHE, SH3BP5L, BIRC2, RPP25, BTC, UTP3, ERP29, IRX2-DT, ARHGEF16, TMC7, ATXN3, USP43, TRIM47, NCBP3, MIR4500HG, DTL, ZNFX1, SERPINA7, MYO7A,
SENP3, MOB3B, SFTPA2, FAM184A, CEP104, CRLF3, CCL1, DDOST, EIF2S1, PGK1, DNLZ, DDX6, POLR3A, IRF9, MAP7, WDR77, MICALL1, DANCR, ZFP91, IDUA, MYO1F, PRICKLE4, SLC19A1, MARCHF5, SNAPC5,
FOXN2, MIR4683, VN1R2, DEPTOR, PSORS1C2, MVD, ERGIC3, CDC73, LDLRAD4, RASL11A, SNORD83A, IK, CERS1, EID1, MIR3185, YWHAQ, KMT2D, RPS2, NOP16, SNTG1, ATXN1, MCUR1, INTS8, CDC50B, LRRC61,
CMC1, NUS1, GRN, TMEM51, GTPBP10, STAU2, PYM1, FST, PEX10, RTN4, CRIP3, ITM2C, RGS6, GLI1, SLC14A2, SEC13, HSD17B10, SNORA62, LOC153684, SNORD54, SNORD82, IRGM, CFAP251, LZTS3, DAPK2,
DNER, EP400, DEK, ANKRD18DP, DGKA, PDE5A, CACNB3, PCDHB7, HEBP2, MIR3651, GAPDH, QDPR, SNX17, TBC1D4, C16orf95, GADD45GIP1, ACOT1, RAN, GAB2, PCDHA13, COL1A2, SURF2, HCG25, MRGPRG-AS1, TSC22D3,
DDX11L10, MED22, SPHK1, CIB2, GSS, HSD11B2, COG1, EGR2, HSPA5, GP1BB, SPECC1, DDX21, SSBP4, ATP5ME, PPP1R3D, CCDC110, MELTF, LOC100129034, ZFP91-CNTF, RCOR2, RANBP1, ANKRD20A11P, SCGB1C1, SDC1, LDHC,
CATSPERZ, MYOF, KCNA2, ATXN7L1, DPH7, ZNF511, FUBP1, ADAMTSL2, COX14, ANKLE2, TMEM95, GLUD2, NDUFB9, PDE4A, MIR150, TMEM44, ZFAND4, MIRLET7I, MIR3940, ZNF266, FERMT3, GSE1, SPTLC3, NSFL1C, TIPE2,
KCTD8, NANS, RASAL1, GNAS, MARCHF8, MICOS10, TMED10, CCDC87, CABP1, SERTAD1, POLR1F, BTBD18, LRRC1, SNORD35A, STPG1, KDM3B, ZNF783, TRIM8, TSPAN6, CEACAM5, PCDHGB2, MRPS2, SNORA31, UBB, TMCC2,
CACNA1S, CCDC149, COBLL1, BICDL3P, RAB1A, VDAC1, GCLM, SNORA75, INSM2, AARSD1, MS4A8, RUSC1, ARF6, DEPDC1B, MIR4664, ESRP1, PPRC1, GALNT4, IFNB1, INAVA, DCTPP1, CADM1, PTPN6, AMPD3, SURF1,
TUBB2A, IMPDH2, ARL15, SEC62, TRIM45, FMO4, NOP10, CDON, PLEKHG4, UROD, MEF2D, SNORD78, DMTN, SCARB1, TNFRSF14, PABIR1, LINC02716, NDUFV1, TBC1D24, SNX22, MED11, UBE3A, PLK1, DYNC2H1, ZDHHC5,
P3H4, CD8A, LYN, UQCRHL, GDPD1, RCOR3, TCTN3, COPZ1, FADS1, UBE4B, TGFB3, FLJ36777, TTC41P, DNAJB14, SNORD12, PFDN5, CSNK1G1, RPS11, LOC730102, MIR3143, TMEM266, FAM221A, APLP2, SEC31B, NDUFB7,
RPL19, RALGPS2, HSD17B14, EPB41L4A, EPB41L4A-AS1, SNORA3B, MTCH2, PCDHB2, MIR92B, ADNP, ATP5PB, PPIL4, KANK1, CNTN5, ELMOD2, SLC9A2, SRSF9, ZNF700, DNASE1, PBLD, HSPA2, STARD10, B9D1, VEGFA, SNORA48,
C19orf33, AMZ1, IER3, BLVRB, PIGO, ELOF1, CPE, MIF, LSS, ITFG2, TRAPPC3, CBLN2, PSMD11, SCN8A, MIR3191, PCDH12, EPHB3, ANKRD53, PPM1D, SLC16A1, DQX1, NGFR, NUDT3, ADRA1B, RPL10,
SLC18B1, COL14A1, YAP1, ZFTA, MIR3131, CSK, TPST1, CDC37L1, TRIP10, RAB2B, MAP3K5, ANXA4, HBG2, MRGPRG, E2F5, MIR4721, LDAF1, SFMBT1, DNM2, ACOX1, MIR1245A, BAHD1, CAB39, LZTR1, AGBL3,
DIP2B, HAS2, H2BC4, GOT2, PCDHGA1, SRRM3, LOC339593, TSPAN12, CTCF, PRAC2, LOC100505666, SNAPC4, RPLP1, GET4, RXRA, RABAC1, H2AZ1, ABHD5, AKR1C2, MIR4426, CCDC184, NDUFB11, H4C9, NBPF10, RPL5,
TRAM2, RAB12, PIGF, LYST, TTC39A, CD63, EMID1, RPS12, GALR2, ELL, IL1RAP, NOA1, UQCRBP1, FAM199X, SLC17A5, SLC35E4, TAGLN2, SPCS3, EIF3F, PSMB5, CHEK1, COG2, SH3GLB2, APOB, VWA2,
ORC1, MARCHF3, LRRK1, CALR, DISP3, RPL26L1, DAD1, PDS5B, IRX6, LYSMD3, NR2F2, EFNA4, HSDL1, GMPS, GNA14, SNORD100, EMP3, ALOXE3, PPP6C, FLT3LG, SLC61A1, AP4M1, PHLDA2, SLC27A2, H2AC25,
RUSC2, POLD2, MAP3K20, MAPK7, FOXA1, HUNK, LAMC1, ELN, SAXO4, SH3KBP1, ADRA2A, RAD51D, ZNF638, ALAD, EPHA6, PRPF18, ZXDC, RASA4CP, RUSC1-AS1, MATCAP1, KIFC2, C16orf86, AKR1B15, CPNE2, C20orf203,
MIR1224, TMX4, CHSY1, ARTN, EEA1, KCTD11, ZNF385A, ABHD14A-ACY1, GATAD2B, TINF2, DCXR, ZNF20, PCDHA5, CDKN1C, PLCB1, FAM225A, RUVBL2, PSMD6, ZNF438, CDC7, SNHG29, QSER1, PDXK, PCDHB10, MEX3B,
SERF2, COPZ2, CSNK1A1, SLC31A2, RGS10, ZNF808, COX5A, NBN, YDJC, U2AF1L4, KRTCAP2, CTR9, PDZRN3, ETS2, IARS1, DOK2, NAPA, ITPR2, PLOD2, MIR129-1, PEX1, TP53I13, PRDM6, ITGA9, CCDC42,
CUX2, FAR1, LOC729966, CARMIL2, COL27A1, WASF1, CA14, MIR4449, KIAA1671, ORAI1, AP3M2, HMGA1, DOCK3, C3orf18, GJD3, ABCD4, SPATA2L, NHP2, LPCAT4, RAP2C, TAF1B, MYC, IGFBP4, TOMM20, METRN,
PXN, METTL5, H4C2, FAM225B, NDFIP1, FTH1, NPC1, CREB3L2, CLCN3, AHCY, HNRNPUL1, PSMD3, AK3, VDR, XKR9, BOLA3, LIMD1, LCOR, CNTNAP4, DOCK8, FIBCD1, SNORD59B, MIR29A, METTL21A, LSR,
TRIO, SKIL, FITM2, EMP2, QPCTL, KIFBP, TMOD1, MYO15B, PEDS1-UBE2V1, KCNIP2, MIR4687, TAF3, GYG1, MED4, LHFPL7, GJB6, C1QBP, DSEL, ZNF268, CSNK2A2, ENDOD1, MIR449C, NPY2R, SMIM13, HES3,
HSBP1L1, UPK2, MAFG, MIR19A, FZD8, REV1, XKR8, CELF1, LOC284632, MPC1, SLC25A3, GLRA1, TARBP1, PRPF6, PRSS27, RASAL2, SACK1H, TTC13, MACF1, BCR, GRIN3B, CIART, MRPL39, SMIM12, TADA2B,
DLEC1, TP53BP2, VNN1, RPL18A, PYROXD1, ADAM15, HINT1, CPNE8, FAM193B, ITGA3, MIR3155B, SRSF4, CCZ1B, GPR37L1, FMNL3, SOAT1, BGN, MX2, CYP1B1, ANKRD20A4P, DENND4B, NME9, HTR1E, MARCHF2, OR2L13,
LRRC41, ZNF839, CELSR1, CAMLG, MORC4, C8G, MAPK8IP3, TNFAIP8, BECN1, TP53I3, CCDC71L, LRRC4C, LENG9, ZC3H12C, TOMM22, NEK7, TBC1D25, BCL2, IRAK4, AVPR1A, PRUNE1, HECTD1, TRAF6, ABHD14A, MIR769,
ASNSD1, C3orf49, CTHRC1, AGO2, SH3GL1, TRIM65, MT1DP, ING2, FES, RNF113A, FRS2, SEMA4C, CCR5, MIS18BP1, MORN5, NFATC4, NEDD4L, SETBP1, SLC60A1, NUDC, MYEOV, PPM1H, MYL9, UST, JADE1,
TRIM11, BCAM, KCNA7, GUSBP1, MTNR1A, RPL10A, PCDHB8, RPN2, ULK2, CRIPT, CD80, DZIP1L, HPD, FTL, CEP70, LOC389247, MIR1915HG, INPP4A, OR2T1, DCLK2, MRPL20, MICAL2, TMTC2, JMJD8, DDHD2,
SNX10, GGA1, TUBBP5, GINS2, WDR89, CHST11, MAP2K7, FXN, POU6F1, VIM, TAMM41, PELO, EPOP, PACS1, ZNF687, SGCE, SHBG, TMEM170A, MGC12916, MIR143, ADAM32, EID2B, CD164, GPR137C, RP9P,
WDR83OS, MRPL17, STBD1, DLL3, IRAK2, SPR, SOCS3, MIR33B, CNIH1, GRK5, HGFAC, INSM1, TLCD4-RWDD3, RAB5IF, BCL2L1, TMEM231, PPP1R3E, OLFML2A, ELFN2, SEPTIN7, RAD51L3-RFFL, CELF5, LMBRD1, SLC48A1, FRMD3,
UIMC1, MYOM3, SYCE3, SULF2, HDDC3, LOX, PALM2AKAP2, SVIP, OTUD4, OSBPL3, GULP1, HNRNPH3, PCCB, ADPRS, CEP43, TRA2B, MIR138-1, SLC39A8, WNT7B, EPOR, UNC13D, ARMC5, ZW10, POLR2J, EXD3,
PTPRD, YBX2, FKBP10, TREX1, SNORD22, AP1S3, CFP, CT62, ZNF589, MYL12A, H3C2, OLFML3, XYLB, ZNF398, RPS19, MARVELD3, VEGFC, GDPD3, ANKRD36B, SLC11A2, KLHL12, LOC100128076, IFT38, SCAF8, SLC2A8,
ZNF607, NEURL3, HSPB1, GABRB1, PIGS, LINC01600, PAX2, GRIN2C, ISY1, ALPL, TMEM41A, MYH7B, H2BC11, ZNF833P, CACYBP, RGS4, AIPL1, SCN3A, SLC23A3, STIM1, CEACAM1, CYP46A1, BIVM, TLR5, CDC42EP2,
ZBTB45, SS18L1, UBQLN4, REXO1, GJC1, ZNF843, PLXNA2, DSN1, PTPRF, SOX13, RCAN2, ACOT4, CERCAM, TNFAIP8L2-SCNM1, RIPOR3, NPAT, CSPP1, PCYT2, SELENOM, ABLIM3, DPY19L1, BCAS4, METTL23, OMA1, GLIPR1L2,
MRPL16, PAIP1, LASP1, MAGI1, PCBP2, SYNJ2, SH2B1, ZMYM2, ADSS2, RPS9, TIMM8B, SDC2, MARVELD1, AP4B1, NPAS2, NR2C1, TBCE, SNORA70C, VPS18, TPR, TAS1R1, COL26A1, SIPA1L3, FUCA1, IZUMO4,
BHLHE41, GPR156, RACK1, NCBP2, LINC01465, SNHG5, GDF9, ANKRD20A1, TRMO, IGSF9, LINC00574, SEC24B, DUSP5, OR2A14, MICOS10-NBL1, ELF3, GBX1, RASGRP2, IGFBP3, LOC81691, RHOC, NECTIN1, ANXA2P2, REEP5, EML1,
OPTN, RNF214, CBX6, MIR148B, ATG16L2, BRPF3, TMC5, PPARD, FYTTD1, COPS7B, MIR4647, R3HCC1, BICD1, DNMT3A, TOMM5, LARP7, PEX5L, HSD3B7, AFDN, TBC1D8, ATL3, PAK1, MTERF1, COX6A1, ATG12,
RNF207, TTC31, C1orf50, PKNOX2, CDK3, DYNLL1, CALCB, SCAP, MAP2, LAMTOR2, NDUFS1, UNC45A, KRI1, H2BC26, PCDHB11, SDHAP3, LINC00229, HBZ, GRM8, GNAT1, EPHB1, SNORA63, MOB3A, IMP3, CCDC40,
RNF39, AGFG1, CFLAR-AS1, XPR1, KEL, MIR4695, RPL13AP3, FOXK1, RPS3, LRP10, MIR1915, SYNM, KLF10, ACTR1B, MIR200C, ANKRD30BL, MIR1260B, SLC6A4, METAP1, EFHD1, CEP135, TMEM65, TNNI2, CCR10, SATB2,
CTXN1, MIR18A, FAM241B, C19orf12, SPART-AS1, ENO1-AS1, CFAP77, INSYN2B, SF3B6, ERI2, FAM216A, MIR124-3, SEMA6B, RRP1, PMPCB, IL12A, DNMT3B, DCAF5, GJC3, LINC01551, ADCY4, ERBB3, TRIM46, KLHDC10, AQP7,
PINX1, PLCD3, ADIRF, STUM, CREG1, MIR646HG, UBR7, ENDOG, TCF7L1, PTHLH, MAN2A1, GALNT10, ZNF568, ATP6V0E1, LAMA3, SNORA72, INKA2, CEMIP2, PRDM9, GAREM1, L3HYPDH, EPB41L4B, SNORD60, RUBCN, SFR1,
LOC100506023, SBDSP1, VMA22, DGKH, CSRP1, ZMIZ1, SNORD4B, GADD45G, ANKRD13B, SAAL1, TFE3, GJC2, CDC40, LINC01621, CPNE4, ATP8B3, CTSL, PSENEN, SENP3-EIF4A1, LOC653486, MPZL1, SLC26A10P, MROH8, MIR3615, EIF2D,
REX1BD, MED13L, HEY1, P2RX4, ST3GAL5, CCDC144BP, RMDN1, HECW2, RGS7BP, B3GALNT2, SMIM3, NLGN1, PRDX6, UQCRQ, MIR708, NRGN, GLT8D1, RHOQ, ALDH9A1, SRSF2, JRK, UQCC2, MRPL11, PSMC3IP, SCUBE2,
CAMTA2, CILK1, ILF3, LOC100505658, THSD7A, MAGEL2, CASP6, NEURL1B, ZNF692, ANKRD6, RPL32, WDR83, NEU1, CA13, FGF19, IL27RA, ANKRD20A8P, THEM6, DEAF1, ARPC3, ABCA1, MTFR1, SNORA84, SNORA71D, ST6GALNAC2,
OST4, ANKRD20A5P, HIPK3, SPNS1, EPHX1, MLEC, OLFML2B, PPP1R26, SCO1, GASK1B, CDH22, RPL7, CARINH, POLR2E, NME1, SEMA6A, ZNF488, PPP1R9B, PHF19, PKP4, TBX3, VPS13D, PCDHAC1, MARVELD2, MYG1,
MTMR4, C2orf72, MIEN1, KLHDC2, SLC25A45, MAP3K6, SLC25A5-AS1, CCDC83, RSF1, FIMP1, HMGN1, FAM222A, HES4, RHOG, SNORD27, SAT1, VMAC, MAP6D1, TNPO3, PRIM2, NCMAP, RUFY2, RHAG, SNORD35B, TSLIG3C,
EML3, SNORD59A, ETFDH, RAB27A, STX16, BATF3, SNORD4A, SNORA4, SEPTIN9, BASP1, KCNQ3, TALDO1, XXYLT1, ENO1, ZNF513, POLA1, NDUFAF6, ADGRB2, SLC25A51, LINC00273, SLC25A22, EDAR, ZBTB34, HOXA10, PPFIBP2,
CTNNA1, LOC646938, PCNX1, SLC12A9, RPL36, MFSD6L, MREG, AP3S1, LOC256880, CLEC12B, CASTOR1, CSTB, PPIB, RNF146, NAPRT, EHD1, C12orf57, TCP11, ITGA2, HSPA1L, DPP8, KLF1, WSCD1, PCDHGB5, CAPN7,
CDC42EP1, CEBPB, LOC93622, MIR567, ZNF503-AS1, DHRS7, ENKD1, TGFA, COMTD1, ENOX1, SLC22A4, MIR3189, DLL4, RPS4X, FZD5, PIR, PCDHA3, SNORA17B, TTPAL, SNORD117, MZT2A, ANKRD20A3P, MRFAP1, ANP32B, RPS8,
GLOD5, UGT1A5, SLC24A3, MGLL, KPNA3, TSC22D2, NMNAT3, GPR108, MIR3648-1, CACNA1C, DRD1, SNORD49B, PGAM1, FAM111A, KCNK5, TMEM109, GOLT1A, TTC19, CFAP184, ZNRD2, TSR1, SMYD5, IRGQ, BZW1, GABBR2,
MED12L, IGSF11, MRPL34, TAF1C, CFAP276, NUP205, INPP4B, FAABTP, MB21D2, MAGOH, PPARGC1B, N4BP2, CDC42BPG, SPMIP4, RNF150, RPL41, SNX15, CATIP, PCNA, RDX, SNORD79, CRYM, NECAP2, DNAJC11, PINK1,
ELP6, ZNF319, PCP4, GAA, MIR4751, ZNF236, SPOCD1, SNHG20, FIBP, D2HGDH, PEBP1, CATSPERG, RPL27A, UBE2T, CCNF, SSH2, CYB5A, TAS2R38, ATOSB, ATP5MC2, EFNB1, AZGP1P1, SPHK2, MGRN1, TRAPPC8,
SNHG32, IGBP1, TESK1, RPS25, CNEP1R1, STX8, MIR3167, SNX19, KHNYN, LETMD1, ZBTB11, CGRRF1, TEKT4, HYAL2, TMBIM4, NLE1, CARM1, CASKIN2, CHD9, HBA2, PSMB3, CD6, DNAH7, NUP210L, BICDL1,
FDX1, MIR141, SNAI2, TLCD3B, TOMM40L, SMIM29, GPRC5B, BAIAP2L1, HPCAL1, SIK2, ASCL2, SNORD33, GDPD5, ST8SIA6, SMARCC2, PARD3, BPI, MTHFD1L, NGDN, PSG3, ANKRD10, PITPNM1, SNORD28, MTRES1, DARS2,
MRPL53, GATA3, HTRA4, SF3A3, FRG1, TMEM201, C11orf86, SNORD43, OTUD3, CD160, RRP36, PRKAG1, CD1B, SRF, SPTBN4, ISCU, GORASP2, PRKAA1, SACK1D, MEAF6, LRSAM1, TCP1, EIF2A, ERCC4, LRRTM3,
PLEC, REPS1, YY1, PAIP2, B4GALT7, DUSP23, HIBCH, CADPS, MIR1282, RPS17, UQCR10, SNORD12C, ARHGEF40, TGM2, BRD7, EML5, PIK3CA, LRRC15, ACCS, KLHL15, LYPD6B, SF3A2, PIGC, RCCD1, ROR2,
PTPN11, COPS5, PCDHGA2, FBXL19-AS1, GMIP, NMT2, ENC1, NCKIPSD, CCZ1, ADM, AURKAIP1, DDX18, GRIN2A, SRXN1, PDGFRL, RNF144A, C11orf24, JAG2, ISLR2, WNT11, INPP5E, RGL2, ABCC5, FRAT2, TCERG1,
RSL24D1, SH2D4A, GOSR1, MIR3912, ADAM17, NHSL1-AS1, CRABP2, RPL37A, USP4, NPBWR1, C3orf36, CDC20B, NIPAL3, FASTK, GFI1B, FRMD6-AS1, KHK, TPGS1, NHSL3, TTC7B, CCDC85A, MEAK7, SNORA24, MIR3663, BCRP2,
ZDHHC1, PRRC2C, CCBE1, MYCN, TPD52L2, ALG3, MIR4443, SCRIB, KCND1, RPRM, NXPH3, SSBP1, SNORD139, RHOT2, GLIS2, PEAR1, SNORA67, NOG, PRKCG, MMP11, PIGV, MRPL4, ITPK1, NXN, LCAT,
KCNJ5-AS1, PLEKHA8P1, CPZ, ATF1, SNORA3A, KLHDC3, RALGDS, GUCY2EP, ECE2, WARS1, EVA1C, EGR1, NME2, PLXNC1, MLNR, UBA52, STAM2, ENOSF1, BASP1-AS1, RELT, RPS20, TXNDC16, EEF1B2, ALKBH1, FREM2,
KIAA1328, MCM3AP, TSEN54, TMEM106C, MED13, WHAMMP2, PDZD9, SPG11, FGFBP3, UCK2, SAMD10, MRPL54, CIZ1, MIR3620, FRA10AC1, TONSL, PCBP3, THAP8, BCAP29, SEMA5B, SERINC4, PIM2, TNNT2, RHOF, C1QA,
C4orf36, ASAP2, DVL3, CLSTN2, GCLC, CDKL4, NCAM2, SOD1, PPDPF, DNMBP, BSG, SPRYD4, DDX20, MATN2, RPAP3, CLEC11A, WDR18, PLCB2, MIR615, PRICKLE2, KRTAP5-10, PTGS2, VPS35, EHD3, STMP1,
MIR762, SNORD83B, HSP90B1, SLITRK5, LOC100652770, ANO6, ADSS1, GSDMB, PCDHB17P, RNF43, ATOH7, VASP, SNORA6, HCN2, SRSF1, KDM1B, DDX55, RASGEF1C, PIGZ, LACTB2, SUMO3, CUTA, ABCA15P, RAP2A, AHSG,
CCDC85B, STK39, ANAPC2, MSL3, THAP12, EXOG, TYW3, RAB8A, SNORD88A, AQP6, RRAGA, TMEM184A, SCO2, SNORA29, TGFB1, H2AC8, SLC37A4, FGFBP2, TRPC4, FLOT2, RPL12, FAM8A1, PRAME, BPTF, PRIMA1,
CREB5, OAF, SNORD49A, NKAIN2, RFK, H2AZ2, HSPA8, ZNF7, SNORA52, NRXN2, ZNF554, UQCRC1, ATP2B4, POLR3B, RFFL, THUMPD1, TM2D3, LOC100507577, SCRN2, TMEM74B, C1S, MIDN, SMIM8, SEMA3C, C1orf220,
CDC42EP4, HYOU1, MYO5B, LSM4, SLC22A11, MRPS33, TBX1, MBOAT7, MTMR9LP, APBA1, SNRPE, GAMT, DDX11L2, RNF224, ARID3C, SYT7, CYP26A1, PFN1, CFL1, RHOV, CTSO, PRKCH, INHBB, FANCI, PHLDB1,
VEZT, KCNK9, FMC1, LOC284009, KCTD18, SNORD65, LKAAEAR1, PCDHB3, NES, PCBP1-AS1, STAG1, SCARNA2, TLR3, FCHSD2, PCDHA2, LTBP1, RAB11FIP3, PSCA, GSG1L, SGF29, SRCIN1, SHMT2, RALGAPB, WWTR1-AS1, GDNF,
SNORD97, ALKBH2, PKIG, WNT9A, TNFSF13B, IL15RA, DESI2, KRT7, EPHA4, GAS6, PCDHA4, RPS6, GDF5, H3-3B, MCM3AP-AS1, GPR160, GCG, FEM1A, MTHFD2, GCFC2, XTBD1, SUGT1P3, CORO2A, SIK1, HS3ST3B1,
PHAX, CIMIP5, CFAP58, NFATC2, FIGLA, MIR601, UBALD1, TPI1P2, EARS2, ZDHHC8BP, SNORD51, PRSS56, NPDC1, HAUS7, SCNN1G, PRDX4, ABHD15, CCDC144CP, PEG10, STK32C, LOC344967, ADAMTS7, ARHGAP26, TM7SF2, PRKCE,
ARPC5, KCNJ11, STEAP1B, REXO2, TTC7A, DET1, TIMM13, JPH1, FRG1BP, PIP5K1C, SNORA13, TAB1, GNAS-AS1, CORO1C, PEX5, SNX33, RNASE7, ZCCHC18, GDPD2, CCDC80, RALGAPA1, RPS26, FGD6, FASN, POU2F2,
BBS10, SNORA14B, ZDHHC18, RAB33B, RBM19, PSMC5, ZHX2, GAN, ULK3, TMT1B, BRAT1, ROBO3, FAT4, NACA2, USH1G, MTFP1, FAM124A, KIAA1549L, DALRD3, MIR345, ARL5C, PRPF38A, TMSB10, STAT6, CFAP68,
F5, CD276, ATP6V1G2, DIAPH1, DMKN, CDKN2B-AS1, USP42, RGS9, VCP, MLF2, SLC25A10, MCM10, STX10, ZNF212, SOFU1, GPC6, PCDHB5, DNAJB2, PFKP, DDAH2, EXD1, TPI1, C11orf87, HSPE1-MOB4, ZDHHC22,
MIR25, ATP6V1A, POLR1G, WNT1, PTRHD1, MC3R, GAD1, GABPB2, ADAMTS19, TNFAIP3, ARF5, HIF1A, CDCA4, HIBADH, FXYD5, PSMB7, FZD4, ADSL, CPEB3, TTLL11, PCDH15, RPRML, VWA5B2, TTC5, KIFAP3,
SDHAF3, LOC730668, DCAF6, RPS29, MDM2, NEAT1, MIR4784, SLC7A6, ARMH3, SOCS1, SNORD80, SNORD50B, SIAH2, LZTS2, NEURL2, HMGN2, ZZZ3, MACROH2A2, PHTF2, SNHG7, SLC9A1, BEX4, TMPO, CORO2B, FANCF,
AKAP8L, KIF26A, KIT, BCL7C, MRPS16, PRSS48, KDELR1, CFAP52, SEPT5-GP1BB, SNORD15A, CLCN2, SCAI, LOC100130987, LETM2, ARL6IP1, ZNHIT2, KANK2, IFITM3, STEAP1, MIR145, UBL4A, TLCD1, SNX18, ELOVL4, CCR1,
PPFIBP1, SYT17, NYAP1, MIR191, AMDHD2, UNC5CL, LCN8, LPAR1, CCDC85C, FKBP4, GREB1L, PSG6, PCDHGB1, TBX10, MIR3124, GBA1LP, DDX60, BACE2, RAD52, ZNF503, CORIN, DNAJC9, GRB2, NMU, C2CD5,
SIRT4, PARP14, MIR130A, APOO, TBC1D10A, PEX26, BLTP2, HES1, CDIPT, ARFGAP2, P4HB, FBXO41, SACK1E, SEPHS2, TAFA3, MRPS15, PCDHGA10, TIMM44, SCARNA16, VAPA, COX4I1, BRF2, CD58, PFDN4, IGF1R,
KLC3, CCNI2, SNORD42A, SLC9C1, ZFP64, NFATC1, SNORD61, RRAGB, PLPP6, JAG1, TNNT3, NOB1, SLC43A2, E4F1, COX15, SNORD115-47, MAP4K5, KISS1R, TBC1D16, RAD23A, SNORD20, PEDS1, C9orf163, IRAG1-AS1, NPFF
